Organism: Homo sapiens
Source: CellMarker 2.0
Tissue: Heart
Condition: normal

Marker genes (4):
- ENG (endoglin): review (PMID 32446910)
- PDGFRB (platelet derived growth factor receptor beta): review (PMID 32446910)
- CD44 (CD44 molecule (IN blood group)): review (PMID 32446910)
- NT5E (5'-nucleotidase ecto): reported as CD73; review (PMID 32446910)

Cell type: Mesenchymal stem cell, Heart
Cell Ontology: CL:0000134
Papers: Cardiac fibroblast diversity in health and disease. Matrix biology : journal of the International Society for Matrix Biology 2020 (PMID 32446910)
